NK T cell lineage commitment
Sus scrofa, Gene Ontology annotations

The process in which a pro-T cell becomes committed to becoming an NK T cell.

Identifier: GO:0002364
Synonyms: natural killer T lymphocyte lineage commitment; natural killer T-cell lineage commitment; natural killer T-lymphocyte lineage commitment; NK T lymphocyte lineage commitment; NK T-cell lineage commitment; NK T-lymphocyte lineage commitment
Parent terms: is a alpha-beta T cell lineage commitment; part of NK T cell differentiation
Aspect: biological process
Evidence codes: IEA electronic annotation

Genes annotated directly (1):
- TOX (thymocyte selection associated high mobility group box): involved in, IEA
